childhood absence epilepsy
Caenorhabditis elegans, Alliance of Genome Resources disease annotations

A childhood electroclinical syndrome that is characterized by brief and frequent absence seizures in children with age of onset between four and ten years.

Identifier: DOID:1825
Synonyms: akinetic petit mal; atonic absence seizure; atypical absence epilepsy; childhood absence epilepsies; minor epilepsies; Minor Epilepsy
Parent terms: is a childhood electroclinical syndrome
Evidence codes: IEA electronic annotation

Associated genes (18):
- C35A11.4 (Major facilitator superfamily (MFS) profile domain-containing protein): implicated via orthology, IEA based on SLC2A1 (Hsa)
- cca-1 (Voltage-dependent T-type calcium channel subunit alpha): implicated via orthology, IEA based on CACNA1H (Hsa)
- F13B12.2 (Major facilitator superfamily (MFS) profile domain-containing protein): implicated via orthology, IEA based on SLC2A1 (Hsa)
- F53H8.3 (Major facilitator superfamily (MFS) profile domain-containing protein): implicated via orthology, IEA based on SLC2A1 (Hsa)
- fdgt-1 (Facilitated glucose transporter protein 1): implicated via orthology, IEA based on SLC2A1 (Hsa)
- gab-1 (Gamma-aminobutyric acid receptor subunit beta): implicated via orthology, IEA based on GABRB3 (Hsa)
- gdh-1 (Glutamate dehydrogenase): marker via orthology, IEA based on Glud1 (Rno)
- glr-1 (Glutamate receptor 1): implicated via orthology, IEA based on GRIK1 (Hsa)
- K03B8.6 (uncharacterized protein): marker via orthology, IEA based on Mmp9 (Rno)
- K08F9.1 (Major facilitator superfamily (MFS) profile domain-containing protein): implicated via orthology, IEA based on SLC2A1 (Hsa)
- lgc-36 (Ligand-Gated ion Channel): implicated via orthology, IEA based on GABRA1 (Hsa)
- lgc-37 (Ligand-Gated ion Channel): implicated via orthology, IEA based on GABRA1 (Hsa); IEA based on GABRG2 (Hsa)
- R09B5.11 (Facilitated glucose transporter homolog): implicated via orthology, IEA based on SLC2A1 (Hsa)
- ser-7 (G-protein coupled receptors family 1 profile domain-containing protein): implicated via orthology, IEA based on Htr7 (Rno)
- stg-1 (STarGazin (mammalian calcium channel) homolog): marker via orthology, IEA based on Cacng2 (Rno) | implicated via orthology, IEA based on CACNG3 (Hsa)
- unc-2 (Voltage-dependent calcium channel type A subunit alpha-1): implicated via orthology, IEA based on Cacna1a (Rno)
- zmp-2 (Matrix metalloproteinase-B): marker via orthology, IEA based on Mmp9 (Rno)
- zmp-3 (Matrix metalloproteinase-C): marker via orthology, IEA based on Mmp9 (Rno)
